cranial nerve morphogenesis (GO:0021602)
Danio rerio, FishEnrichr library GO Biological Process GeneRIF Predicted zscore

Set type: genes predicted for the term from their co-expression with genes already linked to it

Genes (91):
sox5, actl6a, scrib, heatr1, nucleolin, mttp, ssrp1a, grk3, prpf8, gja9b, tbcd, fbl, hdac1, alcamb, sec31a, gspt1l, frem1b, lamb1a, cacng2a, slc16a1b, gbx2, kidins220b, smarcc1a, fgfr1a, plxna2,
esco2, hoxb1a, ep300b, lft1, fzd7a, fbn3, cyp2aa9, igf2bp1, fat1a, acvr1l, akap12b, elavl1a, hcfc1a, plxnb2b, hes3, six3b, chd7, gli2b, epha4a, ror2, ctcf, otx2a, utp25, has2, greb1,
smarca4a, ewsr1a, vangl2, pcdh18b, chd8, tnpo2a, chrd, nolc1, fgf8a, snai1a, pcna, smo, carm1, sae1, ctbp1, nog1, wnt8a, foxa3, ncaph, tdgf1, cacna1aa, fgf3, pip5k1aa, cers2b, eftud2,
dvl2, ncam1a, arf1, lig3, lama1, fezf2, wnt5b, ddx46, irx7, sall4, ctnna1, meis3, sox11b, olfm1a, rax, rad21a
